microRNA set: Myositis inclusion body
Species: Homo sapiens
Database: miEAA, MNDR precursor

microRNAs (49):
hsa-mir-125a hsa-mir-126 hsa-mir-142 hsa-mir-143 hsa-mir-145 hsa-mir-146a hsa-mir-146b hsa-mir-149 hsa-mir-150 hsa-mir-155 hsa-mir-181c hsa-mir-186 hsa-mir-193b hsa-mir-195 hsa-mir-196b hsa-mir-197 hsa-mir-21 hsa-mir-22 hsa-mir-23b hsa-mir-26b hsa-mir-27a hsa-mir-27b hsa-mir-28 hsa-mir-296 hsa-mir-29a
hsa-mir-29c hsa-mir-30a hsa-mir-30b hsa-mir-30d hsa-mir-30e hsa-mir-32 hsa-mir-328 hsa-mir-331 hsa-mir-340 hsa-mir-345 hsa-mir-361 hsa-mir-423 hsa-mir-432 hsa-mir-489 hsa-mir-491 hsa-mir-504 hsa-mir-518e hsa-mir-518f hsa-mir-579 hsa-mir-597 hsa-mir-616 hsa-mir-95 hsa-mir-98 hsa-mir-99a
